Gene list: HP_ECTOPIC_ANTERIOR_PITUITARY_GLAND
Species: Homo sapiens
Database: MSigDB 2026.2.Hs, Human Phenotype Ontology
Description: Ectopic anterior pituitary gland. Abnormal anatomic location of the anterior pituitary gland. [https://orcid.org/0000-0002-0736-9199]
Exact source: HP:0012731

Members (11):
- AXIN1 (axin 1)
- FOXA2 (forkhead box A2)
- GLI2 (GLI family zinc finger 2)
- HESX1 (HESX homeobox 1)
- LHX4 (LIM homeobox 4)
- OTX2 (orthodenticle homeobox 2)
- POU1F1 (POU class 1 homeobox 1)
- PROP1 (PROP paired-like homeobox 1)
- PTBP1 (polypyrimidine tract binding protein 1)
- SOX3 (SRY-box transcription factor 3)
- TBC1D32 (TBC1 domain family member 32)
